Disease: bladder diverticulum
Species: Homo sapiens
Database: Rat Genome Database disease ontology annotations
Description: A bladder disease characterized by protrusion of the bladder urothelium and mucosa via muscle fibers of the bladder wall which results in one or more thin-walled structures connected to the bladder lumen.
Identifier: DOID:11353
Synonyms: diverticulum of bladder
Parent terms: is a bladder disease; is a Diverticulum
Evidence codes: IAGP association of genotype and phenotype

Genes annotated directly (4):
- EFEMP1 (EGF-like fibulin extracellular matrix protein 1): IAGP from ClinVar PMID:25741868; IAGP from ClinVar PMID:28492532
- FCSK (fucose kinase): IAGP from ClinVar PMID:25741868
- HCFC1 (host cell factor C1): IAGP from ClinVar PMID:24011988
- SLC2A10 (solute carrier family 2 member 10): IAGP from ClinVar PMID:17935213
